mitotic cytokinesis
Candidozyma auris, Gene Ontology annotations

A cell cycle process that results in the division of the cytoplasm of a cell after mitosis, resulting in the separation of the original cell into two daughter cells.

Identifier: GO:0000281
Synonyms: cytokinesis after mitosis
Parent terms: is a cytoskeleton-dependent cytokinesis; is a mitotic cell cycle process
Child terms with annotated genes: mitotic actomyosin contractile ring maturation (1); mitotic cytokinetic process (13); protein localization to mitotic actomyosin contractile ring (1)
Aspect: biological process
Evidence codes: IEA electronic annotation

Genes annotated directly: acts upstream of or within, IEA (9):
- B9J08_002608
- B9J08_002223
- B9J08_001463
- B9J08_000945
- B9J08_000492
- B9J08_005213
- B9J08_001137
- B9J08_000561
- B9J08_000076

Further genes annotated to more specific terms (13):
- B9J08_000354
- B9J08_001311
- B9J08_001340
- B9J08_001868
- B9J08_002203
- B9J08_002308
- B9J08_002432
- B9J08_002611
- B9J08_003220
- B9J08_004138
- B9J08_004241
- B9J08_004339
- FKS1
